# serous adenocarcinoma cell

Organism: Homo sapiens
Source: Harmonizome dataset TISSUES Text-mining Tissue Protein Expression Evidence Scores
Set type: tissue
Association: protein-tissue associations from automated text-mining of biomedical literature
Measurement: association by text-mining

Adenocarcinoma from a serous gland producing and containing serous proteinaceous secretions. (BRENDA Tissue and Enzyme Source Ontology, BTO_0002939)

Genes (56):
- CTDSP2 (CTD small phosphatase 2)
- AMBP (alpha-1-microglobulin/bikunin precursor)
- BAG3 (BAG cochaperone 3)
- BIK (BCL2 interacting killer)
- PLAU (plasminogen activator, urokinase)
- RHAG (Rh associated glycoprotein)
- TYMP (thymidine phosphorylase)
- PDGFRB (platelet derived growth factor receptor beta)
- HELZ (helicase with zinc finger)
- IKZF1 (IKAROS family zinc finger 1)
- FGFR1 (fibroblast growth factor receptor 1)
- PAPPA (pappalysin 1)
- KDR (kinase insert domain receptor)
- VASH2 (vasohibin 2)
- ARHGAP18 (Rho GTPase activating protein 18)
- STARD13 (StAR related lipid transfer domain containing 13)
- SLC25A20 (solute carrier family 25 member 20)
- UPP1 (uridine phosphorylase 1)
- HMGA2 (high mobility group AT-hook 2)
- ST14 (ST14 transmembrane serine protease matriptase)
- TGFBR2 (transforming growth factor beta receptor 2)
- VASH1 (vasohibin 1)
- TGFB1 (transforming growth factor beta 1)
- BCAN (brevican)
- PLG (plasminogen)
- SMAD3 (SMAD family member 3)
- IL32 (interleukin 32)
- SMAD2 (SMAD family member 2)
- SEMA3C (semaphorin 3C)
- EGFR (epidermal growth factor receptor)
- SRC (SRC proto-oncogene, non-receptor tyrosine kinase)
- GCH1 (GTP cyclohydrolase 1)
- UGDH (UDP-glucose 6-dehydrogenase)
- TGFBR1 (transforming growth factor beta receptor 1)
- ERBB2 (erb-b2 receptor tyrosine kinase 2)
- ASPN (asporin)
- SDC1 (syndecan 1)
- AIRE (autoimmune regulator)
- CRABP2 (cellular retinoic acid binding protein 2)
- DHDH (dihydrodiol dehydrogenase)
- ANPEP (alanyl aminopeptidase, membrane)
- GLB1 (galactosidase beta 1)
- HGF (hepatocyte growth factor)
- HBEGF (heparin binding EGF like growth factor)
- GPX3 (glutathione peroxidase 3)
- G6PC1 (glucose-6-phosphatase catalytic subunit 1)
- ERBB4 (erb-b2 receptor tyrosine kinase 4)
- AKT1 (AKT serine/threonine kinase 1)
- CLDN3 (claudin 3)
- MUC6 (mucin 6, oligomeric mucus/gel-forming (gene/pseudogene))
- HNF1B (HNF1 homeobox B)
- CLDN4 (claudin 4)
- ZEB1 (zinc finger E-box binding homeobox 1)
- CLDN1 (claudin 1)
- CLDN7 (claudin 7)
- ERBB3 (erb-b2 receptor tyrosine kinase 3)
